Relations of Homo sapiens NOS1AP in curated interaction databases, through Pathway Commons

NOS1AP interacts with AATF (BioGRID) [PMID 31363146]; AKAP17A (IntAct/BioGRID) [PMID 28514442, 33961781]; AKNAD1 (IntAct/BioGRID) [PMID 25814554]; AP2B1 (BioGRID) [PMID 34079125]; AP2M1 (IntAct/BioGRID) [PMID 26186194, 28514442, 33961781]; APP (BioGRID) [PMID 21832049]; BRD2 (BioGRID) [PMID 31753913]; BRD3 (BioGRID) [PMID 31753913]; BRD4 (BioGRID) [PMID 30554943]; BTRC (BioGRID) [PMID 25900982]; C11orf52 (BioGRID) [PMID 34079125]; C1orf35 (BioGRID) [PMID 33961781]; CAMKV (IntAct/BioGRID) [PMID 28514442]; CD6 (BioGRID) [PMID 33961781]; CFTR (IntAct) [PMID 36012204]; CKM (IntAct/BioGRID) [PMID 25814554]; CLTA (BioGRID) [PMID 34079125]; CLTB (BioGRID) [PMID 34079125]; CT45A10 (IntAct) [PMID 25814554]; CT45A5 (IntAct/BioGRID) [PMID 25814554, 33961781]; DDX41 (IntAct/BioGRID) [PMID 28514442, 33961781]; DNAJC5 (BioGRID) [PMID 33957083]; DNAJC6 (BioGRID) [PMID 33957083]; DYRK1A (BioGRID) [PMID 31024071]; EAF1 (IntAct/BioGRID) [PMID 26186194, 28514442, 33961781].
NOS1AP interacts with ENTHD1 (BioGRID) [PMID 33961781]; EPB41L1 (BioGRID) [PMID 33961781]; EPHA5 (IntAct/BioGRID) [PMID 35384245]; ESR2 (BioGRID) [PMID 29509190]; FAM133A (IntAct/BioGRID) [PMID 25416956, 33961781]; FGF11 (BioGRID) [PMID 33961781]; FGF12 (BioGRID) [PMID 33961781]; FLOT1 (BioGRID) [PMID 34079125]; FTL (BioGRID) [PMID 33961781]; FYN (IntAct/BioGRID) [PMID 25814554]; GJA1 (BioGRID) [PMID 34079125]; GPR156 (IntAct/BioGRID) [PMID 28514442, 33961781]; H2BC21 (IntAct/BioGRID) [PMID 30021884]; HSPD1 (IntAct/BioGRID) [PMID 25814554]; ING5 (BioGRID) [PMID 33961781]; KCNK3 (IntAct) [PMID 36012204]; KLC3 (IntAct/BioGRID) [PMID 26496610]; KRAS (BioGRID) [PMID 34079125]; LAMP1 (IntAct/BioGRID) [PMID 29568061, 34079125]; LAMTOR1 (BioGRID) [PMID 34079125]; LCK (BioGRID) [PMID 34079125]; LRP1 (BioGRID/HPRD) [PMID 10827173]; LRP2 (BioGRID/HPRD) [PMID 10827173]; LRP8 (BioGRID) [PMID 10827173]; MDK (IntAct/BioGRID) [PMID 28514442, 33961781].
NOS1AP interacts with MEX3B (BioGRID) [PMID 29395067]; NAF1 (IntAct/BioGRID) [PMID 26496610]; NFKBIL1 (BioGRID) [PMID 33961781]; NHP2 (IntAct/BioGRID) [PMID 25814554]; NKAP (IntAct/BioGRID) [PMID 25814554, 28514442, 33961781]; NKAPD1 (IntAct/BioGRID) [PMID 28514442, 33961781]; NOS1 (BioGRID/HPRD) [PMID 9459447, 33961781]; NTRK1 (IntAct/BioGRID) [PMID 35384245]; NTRK2 (IntAct/BioGRID) [PMID 35384245]; NTRK3 (IntAct/BioGRID) [PMID 35384245]; NUPR1 (BioGRID) [PMID 32780723]; OCLN (BioGRID) [PMID 34079125]; OIP5 (IntAct/BioGRID) [PMID 28514442, 33961781]; PCNA (IntAct/BioGRID) [PMID 26496610]; PIP4K2A (IntAct/BioGRID) [PMID 28514442, 33961781]; PIP4K2C (BioGRID) [PMID 33961781]; PIPSL (BioGRID) [PMID 33961781]; PLAGL2 (IntAct/BioGRID) [PMID 25814554]; PLCD3 (BioGRID) [PMID 33961781]; PLK1 (IntAct/BioGRID) [PMID 25659891, 28514442, 32707033, 33961781]; PNN (IntAct/BioGRID) [PMID 28514442, 33961781]; PNP (IntAct/BioGRID) [PMID 25814554]; PRPF4 (IntAct/BioGRID) [PMID 26496610]; PTPRH (IntAct/BioGRID) [PMID 27880917]; PTPRJ (IntAct/BioGRID) [PMID 27880917].
NOS1AP interacts with PTPRN (IntAct) [PMID 11043403]; RAB35 (BioGRID) [PMID 34079125]; RAB5C (IntAct/BioGRID) [PMID 26496610]; RAC3 (BioGRID) [PMID 31871319]; RALA (IntAct/BioGRID) [PMID 26496610]; RASD1 (BioGRID/HPRD) [PMID 11086993]; RHEX (IntAct/BioGRID) [PMID 28514442, 33961781]; RHOH (BioGRID) [PMID 31871319]; RHOJ (BioGRID) [PMID 31871319]; RHOQ (BioGRID) [PMID 31871319]; RHOU (BioGRID) [PMID 31871319]; RND2 (BioGRID) [PMID 31871319]; RND3 (BioGRID) [PMID 31871319]; RNPS1 (IntAct/BioGRID) [PMID 26496610, 33961781]; RP9 (BioGRID) [PMID 33961781]; RYBP (IntAct/BioGRID) [PMID 25814554]; SCRIB (BioGRID) [PMID 33961781]; SDC3 (BioGRID) [PMID 27880917]; SMAP2 (BioGRID) [PMID 29395067]; SNCA (IntAct/BioGRID) [PMID 26496610]; SREK1IP1 (IntAct/BioGRID) [PMID 28514442, 33961781]; STAU1 (BioGRID) [PMID 36232890]; STX6 (BioGRID) [PMID 34079125]; STX7 (BioGRID) [PMID 34079125]; SULF2 (BioGRID) [PMID 33961781].
NOS1AP interacts with SYN1 (BioGRID/HPRD) [PMID 11867766]; SYN2 (BioGRID/HPRD) [PMID 11867766]; SYN3 (BioGRID/HPRD) [PMID 11867766]; TFPI2 (BioGRID) [PMID 33961781]; TOMM40 (IntAct/BioGRID) [PMID 26496610]; TRAF4 (IntAct/BioGRID) [PMID 25416956]; TRIM67 (BioGRID) [PMID 36215168]; TRPC4AP (IntAct/BioGRID) [PMID 28514442]; VIRMA (BioGRID) [PMID 29507755]; XPO1 (BioGRID) [PMID 26673895]; YWHAG (IntAct/BioGRID) [PMID 36931259]; YWHAH (IntAct/BioGRID) [PMID 26496610, 36931259]; ZCCHC10 (BioGRID) [PMID 33961781]; ZCCHC17 (IntAct/BioGRID) [PMID 28514442, 33961781].
NOS1AP is in a complex with SCRIB (CORUM) [PMID 22179838]; VANGL1 (CORUM) [PMID 22179838].